GO term: interleukin-6 receptor activity
Species: Sus scrofa
Database: Gene Ontology annotations
Description: Combining with interleukin-6 and transmitting the signal from one side of the membrane to the other to initiate a change in cell activity.
Identifier: GO:0004915
Synonyms: IL-6 receptor activity; IL-6R
Parent terms: is a cytokine receptor activity
Aspect: molecular function
Evidence codes: IBA biological aspect of ancestor; IEA electronic annotation; ISS sequence or structural similarity

Genes annotated directly (2):
- IL6ST (interleukin 6 cytokine family signal transducer): contributes to, IBA; IEA
- IL6R (interleukin 6 receptor): enables, ISS
